PMC7772531-mmc1.xlsx-DOWN GBM - UP ACBRI371-Calcium Signaling Pathway
Homo sapiens, Enrichr library Rummagene signatures

Study: PMC7772531
Set type: gene sets mined from supplementary tables of open-access papers
Resource: https://rummagene.com/

Labelled up (21):
SLC8A3 SLC8A2 ADCY1 ATP2B2 PDE1B PTAFR PRKCB ADRA1A CACNA1I OXTR CAMK2B RYR3 CACNA1B CACNA1E CACNA1A RYR2 GRIN1 GRM5 ERBB3 GNA14 CACNA1H
